Structure: Z4.aap
Species: Caenorhabditis elegans
Database: WormBase anatomy annotations
Description: post-embryonic cell of pedigree Z4.aap
Identifier: WBbt:0007707
Parent terms: is a Z1.ppx/Z4.aax

Genes expressed here (3):
- lin-12 (lin-12/Notch intracellular domain): WBPaper00002277
- nhr-67 (Nuclear hormone receptor family member nhr-67): WBPaper00039839
- hlh-2 (Helix-loop-helix protein hlh-2): WBPaper00006303; WBPaper00047036
